Organism: Homo sapiens
Source: MSigDB 2026.2.Hs, Human Phenotype Ontology

Members (16):
- MSX2 (msh homeobox 2)
- THSD1 (thrombospondin type 1 domain containing 1)
- TGFBR3 (transforming growth factor beta receptor 3)
- ALX4 (ALX homeobox 4)
- ZNFX1 (zinc finger NFX1-type containing 1)
- MOCS3 (molybdenum cofactor synthesis 3)
- ABCC6 (ATP binding cassette subfamily C member 6)
- ENG (endoglin)
- ANGPTL6 (angiopoietin like 6)
- DNMT3A (DNA methyltransferase 3 alpha)
- IARS2 (isoleucyl-tRNA synthetase 2, mitochondrial)
- COL3A1 (collagen type III alpha 1 chain)
- SPOUT1 (SPOUT domain containing methyltransferase 1)
- MICU1 (mitochondrial calcium uptake 1)
- MAN2B2 (mannosidase alpha class 2B member 2)
- ENPP1 (ectonucleotide pyrophosphatase/phosphodiesterase 1)

Gene set: HP_ENCEPHALOMALACIA
Encephalomalacia. Encephalomalacia is the softening or loss of brain tissue after cerebral infarction, cerebral ischemia, infection, craniocerebral trauma, or other injury. [https://orcid.org/0000-0002-0003-6754]
Exact source: HP:0040197
